Organism: Caenorhabditis elegans
Source: WormEnrichr library GO Biological Process AutoRIF Predicted zscore
Set type: genes predicted for the term from their co-expression with genes already linked to it

Genes (200):
ace-2, aco-2, acy-3, akap-1, alh-3, alp-1, ampd-1, atgp-1, azin-1, B0198.3, bar-1, bcat-1, best-14, bris-1, C01B10.11, C05C8.7, C14A4.12, C18B2.5, C34F6.10, cah-3, camt-1, catp-7, cct-7, cdap-2, ceh-18,
cept-1, cest-26, clc-8, clh-1, copb-1, copb-2, copg-1, cor-1, cpna-1, ctsa-2, deb-1, dec-7, dhcr-24, dhs-5, dnbp-1, eat-6, eef-1A.2, egl-15, egl-4, egl-44, egl-8, elo-3, eps-8, exc-7, F07A11.4,
F14B8.5, F20G2.3, F28C1.3, F46H5.7, F47G3.1, F55H12.3, F59E12.16, fard-1, fbl-1, fdgt-1, fig-1, gdh-1, gei-1, glt-1, gly-6, gpdh-3, gtl-1, hacl-1, haf-4, haly-1, hif-1, hir-1, hpo-34, hrg-11.3, hum-1,
hum-6, hxk-2, ifb-1, ifb-2, ifo-1, inx-12, inx-15, inx-16, ipgm-1, itx-1, K02D10.1, K02F3.2, K08B12.1, kcc-1, kcc-2, kin-2, klf-1, klp-4, lec-1, lev-10, lev-11, lfe-2, lim-8, lim-9, lin-14,
lin-18, lpr-3, lpr-4, lpr-5, maph-1.1, math-26, mbl-1, mca-3, mct-3, mdh-1, mlc-1, mrp-1, ncr-1, ncs-2, ncx-2, nep-17, nep-2, nep-22, nhl-1, nhr-126, nhr-144, nhx-9, nkb-1, nkb-3, nrfl-1,
oac-46, ogdh-1, par-1, pat-12, pcp-1, pept-1, pes-7, pgm-2, plc-1, pmp-2, pmt-1, pod-2, ppm-2, prmn-1, ptr-24, R07E3.1, R07E4.1, R09H10.5, rab-1, rack-1, ret-1, rig-6, rme-1, rpl-18, rpl-19,
rpl-4, rpl-7, rpl-9, rps-11, rps-3, rps-3A, rps-4, rps-6, rskn-2, saeg-1, scav-1, sec-24.1, sgca-1, smp-2, snf-3, soc-2, spin-1, sptl-2, sqd-1, srr-4, T01E8.1, T04A8.7, T19D12.6, tax-6, tbc-7,
tmem-24, tpi-1, trak-1, tsn-1, tub-2, unc-11, unc-116, unc-14, unc-53, vha-11, vha-16, vha-5, vha-6, wdr-62, Y106G6H.1, Y32F6A.4, Y37D8A.2, Y41D4A.4, Y47D9A.1, Y47G6A.5, Y55B1BL.1, Y9C2UA.1, zfh-2, zipt-16, ZK121.2

Set: fluid transport (GO:0042044)
